TFCP2L1 (transcription factor CP2 like 1)
Homo sapiens, ChEA3, ARCHS4 co-expression library

Content: the 300 genes whose expression follows the factor's most closely across public RNA-seq samples

Co-expressed genes (300):
SCNN1A ATP12A KLF5 ALS2CL ATP6V1B1 EHF BPIFA1 TRIM29 ATP6V0A4 A4GALT HSD11B2 ELF3 CLDN7 WFDC2 ST6GALNAC1 SCNN1B FXYD3 FUT3 DSG2 SLPI IL20RB FER1L6 MUC1 TJP3 NHSL3
CMTM4 B3GNT3 ST14 ARHGEF34P CLDN8 AQP3 SPINT1 ATP1A1 CDH16 CDC42BPG IRF6 F11R ATP8B1 MUC20 RAB25 KIAA1671 CXCL17 RBM47 ATP2C2 TMPRSS4 TSPAN1 MYO5B NXPE4 TNS4 PPL
ESRP1 CTNND1 CLCA4 SERINC2 NXPE1 FAM3D PKP3 PRSS22 ARHGEF5 ZBTB7C ALDH1A3 EPS8L2 ELMO3 LRP2 JUP PCDH1 SLC26A7 MPZL2 PERP PIGR PRSS8 GJB3 SLC44A4 CYP2B7P AQP2
DUOX1 SERPINB3 MYO1D PCED1CP ANXA8 SGPP2 CDH1 DSP FGFBP1 ITPR3 DSC2 KIAA1217 UMOD CDH3 CDS1 SDC4 BAIAP2L1 MST1R BICDL2 ITGB4 GJB5 CGN PTPRU NPHS2 SACK1H
SERPINB5 DUOXA1 SLC34A1 ADGRF1 SLC34A2 TGM1 RAPGEFL1 SHROOM3 ESRP2 PROM2 KCNJ1 AQP5 B4GALNT3 CBLC ARHGEF16 CAST BNC1 CAPN2 RIPK4 SCNN1G EYA2 CYS1 GALNT3 DSG3 TINAGL1
DAB2IP COL17A1 KRT7 PRR15 SLC26A2 CDC50B CEACAM1 SLC26A3 S100P MUC4 SLC12A3 ANXA8L1 PLA2R1 GRHL2 AHCYL2 FLNB KRT19 CEACAM5 PAX8 CLCNKB PLA2G4F PTPN3 GPRC5A MYH14 PTGES
S100A14 TMC4 ITGB6 NECTIN1 SCGB3A1 CWH43 VPS13D LSR MS4A12 PLEKHA7 DHRS9 LGALS4 KRT5 PTHLH NDRG1 WWC1 CRYBG2 SCEL GJB2 TP63 MYOF PRR15L CKMT1A TMPRSS2 NET1
ROS1 TNFRSF21 S100A16 KRT15 PLXNB2 PYGB SDCBP2 CELSR1 CDX1 GIPC1 CNOT12 RHPN2 DNMT3L ITGA6 EPCAM SYT8 LAMB3 SNX33 SLC6A8 VSIG2 AHNAK2 TMEM54 SLK CYP4B1 PNLIPRP3
PTPRF NECTIN4 CLMN KLRG2 GPR87 SEMA4B ERN2 SEMA3F ITPKC OR4K2 GPA33 CLCA2 SLC9A3 PLXNB1 TENT5B FOXE1 GRHL3 CEACAM7 FAT2 KCNJ16 ADAM15 TPO NLRP2 NIPAL1 PTPRK
SACK1E ARHGEF37 DDR1 SLC22A6 PATJ ESRRA RNF152 IYD TJP2 VN1R87P EPS8L1 CORO2A CTNNA1 ERMP1 COBLL1 SERPINB13 TINAG EVPL RNPEP SGMS2 ZG16 SDC1 NLRP7 ERBB3 MUC15
DNAJC15 CYP4X1 MALL KRT20 LYPD8 DSC3 MYO1B DLG5 CD24 SH3D19 PKHD1 PTH1R SACK1F FZD6 CRYBG1 POF1B CASZ1 SLC22A12 CNNM4 EPAS1 TRPV4 GCLC MISP KRT17 GPRC5C
FCGBP MMP28 PADI1 LAMA5 PLEKHS1 PKHD1L1 TRPM4 PPP1R13L WASL MAOA JAG2 CD2AP DLG3 CNKSR1 DOCK1 AGR3 ACTN4 TG CAPN8 KIF13B SLC22A5 ATP1B1 SOX15 ALPG CAPN13
